# MAFF (MAF bZIP transcription factor F)

Organism: Homo sapiens
Source: ChEA3 tissue library, lung
Content: genes co-expressed with the factor in samples of this tissue

Co-expressed genes (300):
RP11-38O23.4, BTBD7P1, PARD6B, SHOX, GDPGP1, ZNF397, PLCE1, RP4-569D19.5, PRRG3, TPH1, RP11-44M6.3, BTBD9, DNASE1, FAM184B, NEUROD2, LRRC69, RAB12, ATAD3C, PLEKHA3, RNF168, STRIP2, CACNA1D, LMOD3, CNNM2, SLITRK4,
BMPR1B, RPSAP48, KCNJ2, ME2, ZNG1C, NPM1P40, TNFSF13B, ZNF26, EFNA5, DNMT3A, KCNJ3, HEPACAM, ZNF302, RIPOR2, PPARA, CD47, S1PR2, NDUFV3, CEBPZOS, GMFB, DPPA4, SINHCAFP3, RPS6KA6, PCDHGA10, NEUROD1,
PSG2, GON4L, SPG7, PDE11A, LRAT, SOX11, OXA1L, NCALD, USP8, PCDH9, DCUN1D3, LCMT2, ZNF121, WIPF2, RAD54L2, GJD2, RNF122, RP11-113I24.1, PRRT2, GPM6A, RNF24, HNRNPA1P54, PER2, RP11-93O17.2, ARID3A,
KIAA1210, BCDIN3D, SULT1A1, KLLN, TNFRSF13C, ZNF333, RP5-994D16.11, LRRC37A, GPR85, PDGFA, MYOG, HMGN1P14, EFR3B, SCUBE1, FAM110B, SYT14, LLNLF-187D8.1, PCNX2, SCYL3, AC006509.7, ACVR2A, OSBPL6, AMFR, FBXL17, FGF8,
TRPM4, PTGIR, TRIM72, GRM3, FAM124A, STAG2, RP11-43P5.1, MARVELD3, FADS3, TOX4, LIN52, KCNJ15, FGF18, SDC3, PAN3, DPP6, SRSF6, RPGRIP1, SLC60A2P1, RP11-325O24.5, CNR2, MTHFD2P1, TRIM41, CNKSR2, IDH2,
RP11-334E6.2, FOXP1, U2AF1L4, EYA1, TTC28, NTNG1, NABP1, ERCC4, FBXL18, AC073055.2, RNASEH2B, ZNF100, SLC2A4, PPM1N, UBTFL9, RNF152, WNT3, RP11-473P24.2, CHST5, PCDHB1, CYCSP35, C10orf67, GPM6B, MARVELD2, ZBTB20,
TTC39C, ANKS1B, ZNF268, RRP15, KLHL30, NKX3-1, RBM22P2, NR6A1, PGBD4, ZNF546, AL513523.1, AL513523.2, RP11-354K4.1, PRCP, TRAF3IP2, ZNF652, AHDC1, RP11-451G4.2, CACNG2, DAW1, TIAL1, PAK3, GPR35, SLC30A7, PAX5,
ZNF70, BAP1, CLIP1, MORC2, SLC4A1, ZNF570, SSH1, FAM234B, ADH6, KANK1, THRB, GPATCH2, CELF4, SLC17A8, MOGAT3, ZNF578, GCNT4, GRIN2A, NLGN3, ZNF280B, PPM1K, CXCL14, SUZ12P1, PRLHR, SPATA17,
ARHGAP44, GPLD1, DAAM1, TIPE1, TIMM50, DR1, ZSWIM1, METTL2A, ENPP1, OR5H1, DENND4A, AC000367.1, GABBR2, ACVR2B, APOOL, NEDD9, NOX4, RHD, SPATA4, FMR1, RAD52, AP1M1, HS3ST1, RSRC1, VAMP2,
MIX23, NOCT, PPIL6, EMX2, CTSLP2, C1DP3, PIGX, USP49, YIPF4, TNRC6B, USF1, KIN, IL5RA, AC091493.1, MON1B, CTD-2369P2.10, CPEB1, SHROOM1, INTS6, SERAC1, ATP1B2, KXD1, HSP90AB7P, SENP2, MIA2,
RALYL, KRTAP4-9, AC255361.1, NEK8, RBM23, OR4A4P, AC073072.6, RP11-503N18.5, KRTAP4-8, ICA1L, LDB3, IQCN, RAB2B, PRKN, VDAC1P8, RRN3P3, ADNP, SLC3A1, SLC26A4, NOG, PDZD7, DPF3, MIXL1, LRRC4C, ANKRD13D,
CCNC, GOLM2, AMER3, CACNA1A, MYO9A, HAUS5, TRIM45, MDGA2, NMD3, CADPS, RSKR, ABC9-43961700F1.1, RAD51C, PIAS2, VRK3, MSX1, RP11-24B13.2, MROH5, PDYN, MMACHC, TSC22D2, CSRNP1, HAGH, ZNF527, LTB4R
